# short-chain fatty acyl-CoA dehydrogenase activity

Organism: Mus musculus
Source: Gene Ontology annotations
Aspect: molecular function
Evidence codes: IBA biological aspect of ancestor; IEA electronic annotation; ISO sequence orthology; ISS sequence or structural similarity

Catalysis of the reaction: a short-chain 2,3-saturated fatty acyl-CoA + H+ + oxidized [electron-transfer flavoprotein] = a short-chain (2E)-enoyl-CoA + reduced [electron-transfer flavoprotein]. A short-chain fatty acid has an aliphatic tail containing fewer than 6 carbons.

Genes annotated directly (5):
- Acad8 (acyl-Coenzyme A dehydrogenase family, member 8): enables, IEA
- Acadm (acyl-Coenzyme A dehydrogenase, medium chain): enables, IEA
- Acads (acyl-Coenzyme A dehydrogenase, short chain): enables, IEA; ISS; IBA; ISO
- Acadsb (acyl-Coenzyme A dehydrogenase, short/branched chain): enables, IEA; ISO; ISS
- Ivd (isovaleryl coenzyme A dehydrogenase): enables, IEA

Identifier: GO:0016937
Synonyms: short-chain acyl CoA dehydrogenase; short-chain-acyl-CoA dehydrogenase activity
Parent terms: is a acyl-CoA dehydrogenase activity
Child terms with annotated genes: short-chain 2-methyl fatty acyl-CoA dehydrogenase activity (2); 3-methylbutanoyl-CoA dehydrogenase activity (1)
